reticular cells, palatine tonsil
Homo sapiens, Human Reference Atlas ASCT+B tables

Located in: diffuse lymphoid tissue
Organ: palatine tonsil

Protein markers (6):
- Desmin
- KRT18 (keratin 18)
- KRT19 (keratin 19)
- KRT7 (keratin 7)
- KRT8 (keratin 8)
- Vimentin
